erythroleukemia
Homo sapiens, Harmonizome dataset GeneRIF Biological Term Annotations

Set type: biological term
Association: gene-biological term associations from literature-supported statements describing functions of genes
Measurement: association by literature curation

Genes (28):
CD44, EPOR, ETS2, GSTA4, GSTK1, GSTP1, HBFQTL2, HEMGN, HLA-G, HSF1, HSF2, INPPL1, JAK2, MCL1, ME2, MRTFA, MYB, PF4, PTGIR, PTGS2, SHH, STAT1, STAT3, STMN1, TGFB1,
TGM2, TP53, TRIB2
